# histone binding

Organism: Gallus gallus
Source: Gene Ontology annotations
Aspect: molecular function
Evidence codes: IBA biological aspect of ancestor; IDA direct assay; IEA electronic annotation; ISS sequence or structural similarity

Binding to a histone, any of a group of water-soluble proteins found in association with the DNA of eukaryotic or archaeal chromosomes. They are involved in the condensation and coiling of chromosomes during cell division and have also been implicated in gene regulation and DNA replication. They may be chemically modified (methylated, acetlyated and others) to regulate gene transcription.

Genes annotated directly (8):
- KDM5B (lysine demethylase 5B): enables, IEA; ISS
- RAG1 (recombination activating 1): enables, IEA; ISS
- MYSM1 (Myb like, SWIRM and MPN domains 1): enables, IBA; IEA; ISS
- ANP32E (acidic nuclear phosphoprotein 32 family member E): enables, IBA; IEA; ISS
- SMARCA5 (SWI/SNF related, matrix associated, actin dependent regulator of chromatin, subfamily a, member 5): contributes to, IEA
- SFMBT1 (Scm like with four mbt domains 1): enables, IEA; IBA
- SPTY2D1 (SPT2 chromatin protein domain containing 1): enables, IDA PMID:23378026; IBA; IEA
- HPF1 (histone PARylation factor 1): enables, IEA; IBA

Genes annotated directly: enables, IEA (52):
A0A8V0XAB0, A0A8V0YVC0, APBB1, APLF, ATRX, BCAS3, BRD7, DNAJC9, DTX3L, GLYR1, H2AX, HAT1, HDAC2, HINFP, HIRA, IPO7, IPO9, JAK2, KDM5A, MCM2, MCM3AP, MLLT10, MLLT3, MLLT6, NBN,
NOC2L, PARP9, PHF14, PKN3, PRKCB, PRMT7, RBBP7, RCC1, RNF168, RNF20, SART3, SIRT1, SMARCA2, SMARCA4, STAT1, TNKS, UHRF1, UHRF2, UIMC1, USP16, USP49, UTP6, VPS72, VRK1, WDTC1,
ZZEF1, ZZZ3

Genes annotated directly: enables, IBA (37):
- A0A8V0X2U4
- SCML4 (Scm polycomb group protein like 4)
- LOC117654556 (nucleoplasmin-like)
- SCMH1 (Scm polycomb group protein homolog 1)
- ATAD2B (ATPase family, AAA domain containing 2B)
- CHD6 (chromodomain helicase DNA binding protein 6)
- NPM2 (nucleophosmin/nucleoplasmin 2)
- CHD4 (chromodomain helicase DNA binding protein 4)
- PTMA (prothymosin, alpha)
- NAP1L1 (nucleosome assembly protein 1 like 1)
- LOC107050721 (chromodomain-helicase-DNA-binding protein 3-like)
- PHC3 (polyhomeotic homolog 3)
- ATAD2 (ATPase family, AAA domain containing 2)
- SBNO1 (strawberry notch homolog 1)
- ASF1A (anti-silencing function 1A histone chaperone)
- SMARCC2 (SWI/SNF related, matrix associated, actin dependent regulator of chromatin subfamily c member 2)
- NCAPD3 (non-SMC condensin II complex subunit D3)
- PHC1 (polyhomeotic homolog 1)
- L3MBTL3 (L3MBTL histone methyl-lysine binding protein 3)
- CHD1 (chromodomain helicase DNA binding protein 1Z)
- SAMD11 (sterile alpha motif domain containing 11)
- L3MBTL4 (l(3)mbt-like 4 (Drosophila))
- HJURP (Holliday junction recognition protein)
- SMARCC1 (SWI/SNF related, matrix associated, actin dependent regulator of chromatin subfamily c member 1)
- INO80 (INO80 complex subunit)
- CHD1W (chromodomain helicase DNA binding protein 1W)
- NPM3 (nucleophosmin/nucleoplasmin 3)
- NAP1L4 (nucleosome assembly protein 1 like 4)
- YEATS4 (YEATS domain containing 4)
- SSRP1 (structure specific recognition protein 1)
- CHD7 (chromodomain helicase DNA binding protein 7)
- ANP32B (acidic (leucine-rich) nuclear phosphoprotein 32 family, member B)
- SBNO2 (strawberry notch homolog 2)
- NPM1 (nucleophosmin)
- L3MBTL1 (L3MBTL histone methyl-lysine binding protein 1)
- SAMD7 (sterile alpha motif domain containing 7)
- PHC2 (polyhomeotic homolog 2)

Genes annotated directly: enables, IBA; IEA (12):
SUPT6H CHD5 NCAPD2 NASP BAZ1B RBBP4 RNF8 L3MBTL2 PHF6 RSF1 CHD2 YEATS2

Identifier: GO:0042393
Parent terms: is a protein binding
